Organism: Mus musculus
Source: miEAA, NPInter mature

microRNAs (26):
mmu-miR-1192, mmu-miR-138-5p, mmu-miR-181a-5p, mmu-miR-181b-5p, mmu-miR-181c-5p, mmu-miR-181d-5p, mmu-miR-193a-3p, mmu-miR-19a-3p, mmu-miR-19b-3p, mmu-miR-1a-3p, mmu-miR-206-3p, mmu-miR-291a-3p, mmu-miR-294-3p, mmu-miR-299a-5p, mmu-miR-299b-3p, mmu-miR-351-5p, mmu-miR-409-3p, mmu-miR-423-3p, mmu-miR-488-3p, mmu-miR-495-3p, mmu-miR-542-3p, mmu-miR-6349, mmu-miR-6382, mmu-miR-670-3p, mmu-miR-6921-5p,
mmu-miR-7a-5p

microRNA set: NONMMUG015661
